# respiratory tube development (GO:0030323)

Organism: Mus musculus
Source: miEAA, GO Annotations indirect mature

microRNAs (27):
- mmu-miR-126a-5p
- mmu-miR-17-5p
- mmu-miR-1912-3p
- mmu-miR-210-3p
- mmu-miR-297b-3p
- mmu-miR-344d-3p
- mmu-miR-344e-3p
- mmu-miR-410-3p
- mmu-miR-425-5p
- mmu-miR-452-5p
- mmu-miR-466a-3p
- mmu-miR-466d-3p
- mmu-miR-466d-5p
- mmu-miR-466e-3p
- mmu-miR-466i-5p
- mmu-miR-466k
- mmu-miR-466l-5p
- mmu-miR-466n-3p
- mmu-miR-466n-5p
- mmu-miR-467f
- mmu-miR-467g
- mmu-miR-543-3p
- mmu-miR-669a-3-3p
- mmu-miR-669a-3p
- mmu-miR-669d-5p
- mmu-miR-669m-3p
- mmu-miR-669o-3p
